Curated Gene Ontology annotations of one organism
Evidence codes: ISS sequence or structural similarity

IgA binding (molecular function, GO:0019862)
- P84762 (Agglutinin alpha chain): enables, ISS
- Q9S8T1 (Agglutinin beta-1 chain): enables, ISS

carbohydrate binding (molecular function, GO:0030246)
- P84762: enables, ISS
- Q9S8T1: enables, ISS

Organism: Artocarpus tonkinensis
